Organism: Sus scrofa
Source: Gene Ontology annotations
Aspect: molecular function
Evidence codes: IBA biological aspect of ancestor; IEA electronic annotation; ISS sequence or structural similarity

Genes annotated directly (6):
- DNAJB11 (DnaJ heat shock protein family (Hsp40) member B11): enables, IBA; IEA
- CLU (clusterin): enables, IBA; IEA; ISS
- CLUL1 (clusterin like 1): enables, IBA
- DNAJB9 (DnaJ heat shock protein family (Hsp40) member B9): enables, IBA; IEA
- DNAJC3 (DnaJ heat shock protein family (Hsp40) member C3): enables, IBA; IEA
- BAG6 (BAG cochaperone 6): enables, IEA; IBA

Genes annotated directly: enables, IEA (7):
- EDEM1 (ER degradation enhancing alpha-mannosidase like protein 1)
- EIF2AK3 (eukaryotic translation initiation factor 2 alpha kinase 3)
- HSPA5 (heat shock protein family A (Hsp70) member 5)
- LONRF2 (LON peptidase N-terminal domain and ring finger 2)
- SDF2 (stromal cell derived factor 2)
- SDF2L1 (stromal cell derived factor 2 like 1)
- STUB1 (STIP1 homology and U-box containing protein 1)

GO term: misfolded protein binding
Binding to a misfolded protein.
Identifier: GO:0051787
Parent terms: is a protein binding
